# glutamine synthetase activity

Organism: Drosophila melanogaster
Source: Gene Ontology annotations
Aspect: molecular function
Evidence codes: IBA biological aspect of ancestor; IDA direct assay; IEA electronic annotation

Catalysis of the reaction: ATP + L-glutamate + NH4+ = ADP + H+ + L-glutamine + phosphate.

Genes annotated directly (2):
- Gs2 (Glutamine synthetase 2): enables, IDA PMID:7896146; IEA; IBA
- Gs1 (Glutamine synthetase 1): enables, IDA PMID:7896146; IEA; IBA

Identifier: GO:0004356
Synonyms: glutamate-ammonia ligase activity
Parent terms: is a ammonia ligase activity
